Organism: Rattus norvegicus
Source: miEAA, GO Annotations indirect mature

microRNAs (2):
rno-miR-18a-5p, rno-miR-450a-5p

microRNA set: ribonucleoprotein complex binding (GO:0043021)
